Compound: CHEMBL219272
Species: Homo sapiens
Database: DSigDB
Evidence: Therapeutic Target Database

Inhibitor (4):
AVPR1A, AVPR1B, AVPR2, OXTR
